Organism: Homo sapiens
Source: miEAA, NPInter precursor

microRNAs (2):
- hsa-mir-222
- hsa-mir-150

microRNA set: GRB10
